# dorsal group tracheal branch precursor

Organism: Drosophila melanogaster
Source: FlyBase phenotype annotations (phenotypic class, or the anatomical structure affected)

Precursor of a dorsal group branch of the embryonic/larval tracheal system. These branches arise from late in stage 16 into the larval stages.

Genes whose perturbation gives this phenotype (2):
- awd (abnormal wing discs): awd<j2A4> PMID:14630942
- Lac (Lachesin): Lac<BG01462> PMID:14681183; Lac<2> PMID:14681183

Identifier: FBbt:00005585
Synonyms: embryonic dorsal group branch
Parent terms: is a secondary branch/tracheole primordium
